GO term: negative regulation of mRNA 3'-end processing
Species: Drosophila melanogaster
Database: Gene Ontology annotations
Description: Any process that stops, prevents, or reduces the frequency, rate or extent of mRNA 3'-end processing.
Identifier: GO:0031441
Synonyms: down regulation of mRNA 3'-end processing; down-regulation of mRNA 3'-end processing; downregulation of mRNA 3'-end processing
Parent terms: is a regulation of mRNA 3'-end processing; is a negative regulation of mRNA processing
Regulates: negatively regulates mRNA 3'-end processing
Aspect: biological process
Evidence codes: IDA direct assay

Genes annotated directly (1):
- elav (embryonic lethal abnormal vision): involved in, IDA PMID:14522950
